# Intrahepatic inclusion bodies

Organism: Homo sapiens
Source: Human Phenotype Ontology gene annotations

Nuclear or cytoplasmic aggregates of stainable substances within hepatocytes.

Genes with this phenotype in their diseases (2):
- SERPINA1 (serpin family A member 1): Alpha-1-antitrypsin deficiency (ORPHA:60, frequent); alpha 1-antitrypsin deficiency (OMIM:613490)
- UNC13A (unc-13 homolog A): neurodevelopmental disorder with hypotonia, epilepsy, and absent speech (OMIM:621455, 1/1)

Identifier: HP:6000976
Parent terms: is a Abnormal liver morphology
